Gene set: collapsin
Organism: Homo sapiens
Source: Harmonizome dataset GeneRIF Biological Term Annotations
Set type: biological term
Association: gene-biological term associations from literature-supported statements describing functions of genes
Measurement: association by literature curation

Genes (7):
- CNP (2',3'-cyclic nucleotide 3' phosphodiesterase)
- CRMP1 (collapsin response mediator protein 1)
- DPYSL2 (dihydropyrimidinase like 2)
- DPYSL3 (dihydropyrimidinase like 3)
- MICAL1 (microtubule associated monooxygenase, calponin and LIM domain containing 1)
- TKT (transketolase)
- ZBTB16 (zinc finger and BTB domain containing 16)
